ceramide transfer activity
Rattus norvegicus, Gene Ontology annotations

Removes a ceramide from a membrane or a monolayer lipid particle, transports it through the aqueous phase while protected in a hydrophobic pocket, and brings it to an acceptor membrane or lipid particle.

Identifier: GO:0120017
Synonyms: ceramide carrier activity
Parent terms: is a sphingolipid transfer activity
Child terms with annotated genes: cerebroside transfer activity (2); ceramide 1-phosphate transfer activity (6)
Aspect: molecular function
Evidence codes: IBA biological aspect of ancestor; IEA electronic annotation; ISO sequence orthology

Genes annotated directly (4):
- Pltp (phospholipid transfer protein): enables, IBA
- Cert1 (ceramide transporter 1): enables, IEA; ISO
- Pheta1 (PH domain containing endocytic trafficking adaptor 1): enables, IBA
- Pheta2 (PH domain containing endocytic trafficking adaptor 2): enables, IBA

Further genes annotated to more specific terms (6):
Plekha8, Cptp, Gltp, Mttp, Gltpd2, ENSRNOG00000064148
